Organism: Homo sapiens
Source: DisGeNET, all sources
Class: Mental or Behavioral Dysfunction

Score 0.3 or more (11):
- DPYD (dihydropyrimidine dehydrogenase)
- ERF (ETS2 repressor factor)
- GRIN2A (glutamate ionotropic receptor NMDA type subunit 2A)
- KCNA2 (potassium voltage-gated channel subfamily A member 2)
- PTEN (phosphatase and tensin homolog)
- NRXN1 (neurexin 1)
- SETBP1 (SET binding protein 1)
- CNTNAP2 (contactin associated protein 2)
- BCL11A (BCL11 transcription factor A)
- SHANK3 (SH3 and multiple ankyrin repeat domains 3)
- FOXP2 (forkhead box P2)

Disease: Semantic-Pragmatic Disorder
UMLS: C0454655
